# negative regulation of cell communication

Organism: Homo sapiens
Source: Gene Ontology annotations
Aspect: biological process
Further genes annotated only to more specific terms: 1475
Evidence codes: IEA electronic annotation

Any process that decreases the frequency, rate or extent of cell communication. Cell communication is the process that mediates interactions between a cell and its surroundings. Encompasses interactions such as signaling or attachment between one cell and another cell, between a cell and an extracellular matrix, or between a cell and any other aspect of its environment.

Genes annotated directly (2):
- INHA (inhibin subunit alpha): involved in, IEA
- PTEN (phosphatase and tensin homolog): involved in, IEA

Identifier: GO:0010648
Parent terms: is a regulation of cell communication; is a negative regulation of cellular process
Regulates: negatively regulates cell communication
Child terms with annotated genes: negative regulation of signal transduction (1390); negative regulation of hormone secretion (59); negative regulation of synaptic transmission (44); negative regulation of transmission of nerve impulse (7); negative regulation of Wnt protein secretion (1); negative regulation of retrograde trans-synaptic signaling by neuropeptide (1)
